Organism: Homo sapiens
Source: Harmonizome dataset HPO Gene-Disease Associations
Set type: phenotype
Association: gene-phenotype associations by mapping disease genes to disease phenotypes
Measurement: association by data aggregation

Genes (2762):
NOL3, ST3GAL3, ENAM, SLC26A5, TMEM138, CTSF, PRKCG, NDUFAF6, H6PD, REG1A, SGCE, DPM2, CHRNG, ANK3, ZNF513, MMP9, NSDHL, ACTN2, ARL6, TBP, SLC3A1, RPL15, SLC12A6, MLH1, CASK,
LAMA3, CD59, CRELD1, MT-ND1, PAX6, MED23, TARDBP, SPG11, PARK7, SCN9A, SEC63, TG, ACTC1, FGFR2, FARS2, ZBTB16, MLLT1, HMGB3, DYNC2H1, SLC16A2, REEP1, TGFBR2, CDT1, SPTA1, SCNN1B,
NHS, AFP, LRPPRC, GJB4, ZNF335, RAD21, DDIT3, CAV1, TECTA, MET, IL10RA, PPIB, MFRP, CYP27B1, PTPRQ, RSPH4A, KCNQ3, STX11, ZMPSTE24, CTNS, BRIP1, APRT, NTRK2, TWNK, KRT86,
GRM6, COQ6, ARHGAP26, SSTR5, LMF1, SH2D1A, NDUFB3, ATXN3, EGF, FOXF1, TRAF3IP2, YARS2, GOSR2, ESCO2, FOXE3, EEF2, APTX, PLAG1, TRAC, COCH, NDUFA9, TNFRSF10B, NDUFB9, TAT, SLC6A19,
VSX2, LIPN, DYNC2I2, ZBTB20, TBCE, ARHGEF6, TNPO3, ALX3, KRT12, SLC5A2, FLG, LRMDA, PHF6, MTR, SLC35D1, GFI1B, PCK2, SFTPD, CD79A, SETBP1, ANK1, SLC25A12, DEPDC5, HPS5, SMPD1,
KCNQ4, FASTKD2, KRT83, DNAAF5, SGSH, SLC11A2, PROK2, HR, F9, HGD, KLHL7, PMM2, KANK1, CUL7, ATL1, PRDM5, CSF2RA, TMPRSS6, FKTN, FLCN, FOXP2, BBS4, BEST1, NKX2-1, TNNI2,
POLA1, CEACAM16, ABCA12, PXDN, NDUFAF2, DDB2, RPS4X, ATR, LZTFL1, FKRP, ST14, PLEKHM1, KIF21A, SEMA3E, STRADA, GDNF, DNM1L, APOB, ACAT1, MTAP, PLEC, PNLIP, SPART, MAP3K8, DNMT3B,
PEX12, AKT1, CIDEC, SLC25A20, BMS1, TRMU, RNF139, WNT1, NBEAL2, ELOVL4, ROGDI, BCS1L, UPF3B, TSEN34, BCAP31, FA2H, ELP1, FUCA1, RHBDF2, ZAP70, SKIC2, RNF168, RPSA, MSH6, IGF1,
CETP, SLC2A2, SNAI2, ARHGDIA, GCLC, ZFYVE27, TPM3, GLRX5, TFE3, DSG1, COL1A1, COX15, FXN, SLCO2A1, PNKP, ETFA, TYROBP, TMEM216, ESR1, NLGN4X, CEL, PDX1, PFKM, ATN1, IGSF1,
KMT2D, HYAL1, PDE8B, RTN2, STAT3, GJA1, ZP1, AASS, GUCA1B, BSCL2, DNAAF1, DSE, UQCRC2, SBF1, TBX5, MCM6, F11, PHKA1, WDR81, ADAMTS10, TICAM1, CNTN1, SPINK1, MYLK2, OPN1MW,
CD40, AP3B1, SNAP29, KIF5C, HDAC8, AGTR1, BUB1B, MATN3, CYP11B2, MYH14, VCL, MPC1, ABCD1, IDH2, NEK1, AGBL1, ATP5F1A, CHRNE, ITPR1, DCTN1, MTTP, SDCCAG8, GPD1, IBA57, LRSAM1,
RP1L1, HOXA13, TMC1, EXT2, BLVRA, FRMD7, GLI3, MAF, UNC93B1, RNASET2, ATP13A2, SOX9, ZFX, ODAD2, PLAT, EXOSC3, PC, RNU4ATAC, IHH, CPT2, DCLRE1C, TUBGCP6, SIL1, SPG21, EPM2A,
AK2, KCND3, RB1, ANOS1, RAD51C, WAS, TST, TOR1A, DIABLO, SOX17, ADGRG1, RAX, C2, PDP1, RPS6KA3, KNL1, COQ2, SRCAP, HMGA2, TSC2, IL7R, TAL1, GJB6, ABCA1, EMD,
RPE65, B3GALNT2, GLUD1, PTHLH, CFAP298, ADGRV1, FUT1, NDE1, COLEC11, SLC52A2, CDHR1, GLI2, TSHR, HLCS, RSPH9, IRF4, BPGM, FGF8, IMPG2, ACAD9, KLHL10, KIF22, AURKC, NEB, ROBO3,
UMPS, TAPBP, TET2, TOPORS, BOLA3, MCCC2, CTHRC1, GABRB3, PDE6D, TRIM33, GBE1, FTL, ATP7A, KRT1, FANCD2, MFSD8, DRD2, PNPLA2, B3GNT1, PTDSS1, PCSK9, CDIN1, MUTYH, EWSR1, B9D1,
NEXMIF, CDKL5, ASXL1, GLDC, GRM1, TBXT, HMOX1, BBS10, MYH7, EHMT1, PPP1R3A, ACTG1, MYLK, KLF11, BLOC1S3, SIX1, GCSH, GATA1, SPR, PFN1, KCNH2, SERPINA7, MMAA, IL11RA, SH3GL1,
DHH, MTRFR, SH2B3, SPTBN2, FAS, AMELX, SLC25A13, PTCH1, CNGB1, CHD2, HINT1, POLE, ERCC2, CISD2, PORCN, C1R, NOP56, CACNA1C, GAN, COL9A3, ATP6V1B1, DCC, KRT6C, DUOXA2, SLC5A1,
FBXL4, ADCY1, TACR3, NOTCH1, HBEGF, ITGB3, FAM111B, IRF1, SGCD, NIPAL4, TRAPPC9, NOG, CC2D2A, HEPACAM, CSF3R, MYOT, MCPH1, SLC7A14, SQSTM1, ACAD8, HPRT1, AP4B1, HSD17B3, TECPR2, C4A,
SNRPN, VPS45, TGM1, GPX1, LMBRD1, TRAPPC11, GNRH1, MLF1, DOCK6, NGLY1, TWIST2, SLC36A2, SLC34A3, HSPD1, NOD2, ACY1, TTN, HMGA1, FAM111A, KRT74, POMC, KDR, COL3A1, CYP4F22, CEP152,
DNAJC5, PIEZO1, ABCB11, BBS7, KCTD1, PEX1, FGFR3, RBM28, NCOA4, AIMP1, VSX1, ACP5, OSTM1, SARS2, MMP13, NF2, CHRND, LRIT3, GDF2, ORC6, SYP, ATIC, ALAS2, SZT2, CAT,
COL17A1, COG5, PRCD, PLA2G5, CFL2, ASPSCR1, ZIC3, ELN, MSX2, PDE6B, TPK1, FOXC2, HIBCH, SETX, MYO5A, FGF16, KCNJ2, ORC1, C1QTNF5, ASCL1, OPN1LW, ITGA8, IGHMBP2, ASAH1, HOXB1,
MPL, HNF1A, PRPF3, LAMA4, SMARCAD1, EPB42, RAD50, JPH3, GLIS3, WWOX, POLR3B, GLUL, TYMP, TSEN2, NDUFA10, KRT5, CABP2, FGF14, PMP22, MEGF8, GNPTG, NEK8, VAPB, RPS24, AMT,
PNKD, GJB3, CDR1, TBX22, EFTUD2, TACSTD2, NFIX, HPS6, HYDIN, YAP1, HBG2, LYST, DPYD, CHSY1, KCNQ2, SPATA7, MT-ND5, UNG, MKRN3, SUCLA2, LAMP2, NR0B1, CACNA2D4, DGKE, AK1,
ABL1, TYK2, PIK3R5, CRH, TGFB1, DARS1, KPTN, MAOB, CD3D, EFEMP2, FOXI1, PAPPA, CANT1, ABCG8, GNAI2, NDUFA2, KIF1A, SCN1A, ERBB4, ARX, MAPK8IP3, KBTBD13, LRAT, HTT, PUF60,
ALDH4A1, IL36RN, UQCRB, IL2RA, PPT1, TAF15, RECQL4, RAX2, PRKAG2, RPGR, ATP2A1, KHDC3L, ROBO2, HSPB1, ERCC6, CYB5A, POLR1D, EP300, OTX2, STT3A, OPHN1, RAD51, SELENON, TCAP, INVS,
IQSEC2, PPARG, PRPF31, DKC1, DNAH11, CFAP418, NPHP1, LRP4, ARG1, PAX4, MPZ, TP53, TSG101, DHFR, JAK2, CYP7B1, THAP1, SPTB, EDN1, ANGPTL3, SMARCB1, SP110, SYNE4, LDHA, HRG,
LRTOMT, CDH23, ARID1B, FBN2, WNT4, MARS2, IL1RN, THRB, STIL, NDUFAF3, SHOC2, UMOD, CREB1, KCNQ1OT1, CHM, VHL, CNTN2, PICALM, AFG3L2, KRT16, IRF6, CYB5R3, REEP2, IKBKB, NFKB2,
CHMP1A, COMP, MRPL44, NRAS, SLC25A19, DHCR24, ADAR, PKP2, ZIC2, C1QC, SLC9A6, ACVRL1, INSR, BDNF, AIRE, RNF216, TREX1, LTBP4, SCN4B, RENBP, EIF4A3, FBLN5, HPGD, KL, KARS1,
CASP10, LCT, TRIP11, BFSP1, STRA6, DNAH5, IGBP1, JAK3, CBS, GYS2, SPAST, CALR3, TUBA1A, F2, ERLIN2, BMP4, MED17, DAZ1, CYCS, TPP1, IFT80, CD40LG, TALDO1, PLP1, FOXE1,
FASLG, HPS3, TBX3, DSP, DCX, EPG5, ABHD12, WASHC5, HOXA2, CCM2, COQ8A, DYSF, SDHB, TRPV4, TGFBI, PROKR2, BMPR1B, ALDH1A3, GLMN, MTFMT, SMAD4, TRIM24, GJB1, OAT, RP2,
TMPRSS15, NLRP3, ITGB4, DAG1, NPR2, MIR96, FRAS1, RASA1, HS6ST1, RAI1, NEUROG3, MTMR2, TTPA, CEP135, KIF2A, RRM2B, AGL, TCF4, FN1, CRYAB, CRADD, ARFGEF2, FMO3, SLC12A3, C3,
CAPN3, HARS1, RAB39B, WDR72, CACNA1A, SPTLC1, NTRK1, RIPK4, SEPTIN12, FREM1, ATXN8, ATPAF2, GFI1, NAT1, MAD1L1, ATM, LTBP3, SCARB2, CD96, THOC6, SYNJ1, PRG4, OBSL1, ITK, SLC6A5,
AICDA, SLC6A2, ACTG2, SPECC1L, CRTAP, ATOH7, IFT140, WDR45, CRLF1, EHHADH, ZFYVE26, AXIN1, PEX11B, BCR, DDB1, CRYBB3, CD247, GPC6, BMP2, HEXA, FZD6, RFT1, CDH15, SOS1, TNNC1,
RPGRIP1, FXYD2, CLDN1, NDUFA12, LRP5, AP1S2, KLHL41, PLCG2, HTRA1, DIAPH3, TRPM6, MUC1, CES1, COX7B, ALDOB, CTSA, NSUN2, KLK4, RPS14, PTEN, FBP1, GLIS2, TGM6, GBA1, CRYGB,
DMD, TWIST1, CAVIN1, STAC3, ATP2C1, PAX2, C9orf72, TRIM32, MN1, AHCY, GSR, NSMF, PHKA2, NLRP1, AHI1, L2HGDH, PITX1, WNT3, FANCB, PIGO, RAB18, PDGFRA, PEX14, OPN1SW, DDHD1,
MYO1A, WNT5A, CIITA, ARSL, BAX, SLC37A4, GNPTAB, PRSS1, PLS3, TGM5, CRYBA1, AMH, RXYLT1, TERC, SART3, TNF, VPS35, HOXA11, FUS, SYNE1, RS1, VKORC1, NUP62, RNF6, PDE6G,
MAN2B1, PHOX2A, GALK1, DNAAF2, SLITRK6, MUSK, PHKB, NR2E3, DSG4, MIR184, AMHR2, PDYN, SFTPA2, MKKS, RNASEH2A, PITX3, ACACA, GAD1, EPB41L1, GJB2, SAT1, KRIT1, AMELY, SNRPE, CHST14,
SC5D, TRIM2, SLC26A2, FKBP10, ATP1A3, QDPR, CD8A, ASCC1, COL4A5, NCSTN, RLBP1, NPC2, CHD7, DYM, MYOZ2, MAN1B1, SUFU, EDNRA, MC2R, C8B, RYR1, CACNA1D, ZBTB24, CLCN2, B4GALT1,
TMEM43, RMND1, KISS1, SLC46A1, ADA, PHGDH, SRD5A2, AP1S1, IDH3B, PDZD7, MRAP, USH1G, APOA1, CYP19A1, NR3C2, ANKH, PDHB, CDON, NECTIN1, ARHGAP31, CASQ2, SRD5A3, ZDHHC15, KRT9, TIA1,
SLC24A1, SLC25A38, FERMT1, SLC6A8, GTF2H5, SFTPC, BANF1, PKHD1, FGF5, MYO3A, NPHS2, CCDC8, ALDH7A1, FLNC, CASR, SI, SGCG, RFXANK, NANOS1, SPINK5, JPH2, SLC4A1, HBZ, GSS, GSDME,
RHO, PRKG1, PDE6H, BBS1, GALNTL5, IRX5, SAMHD1, MPO, POLH, DSC3, PEX3, SLC2A1, NIPBL, RPS17, ABCG5, PHOX2B, LAMC3, ZNF141, CDH3, PGAP2, DLX3, PLOD2, COL6A3, RCVRN, WT1,
RIT1, EGFR, CCDC40, PNPLA1, SLC45A2, ALG11, ERCC8, KLHL3, CR2, SFXN4, DNAJB2, NPHP3, PNMT, PCYT1A, HDAC6, FGFR1, SLC25A1, TRDN, SLC38A8, DMPK, COL27A1, EIF2B3, SEMA4A, SLC67A1, PRRT2,
PPP2R1B, CA2, NSD1, EPX, BPNT2, LTC4S, CIB2, SLC39A4, PCBD1, PCNT, CCDC78, GJA3, GRXCR1, INPPL1, LRIG2, COX14, GFER, DYNC1H1, ABCD4, MGAT2, CTCF, AFF1, PAK3, GNRHR, LARP7,
BCOR, AMPD1, MYCN, SERPINH1, EXT1, PRSS12, VANGL1, TDP1, SUOX, CTNNB1, VDR, NDRG1, TNFRSF13C, MRPS22, CFH, CATSPER1, ATXN1, FANCM, G6PC3, SERPINA6, GAA, PRKCD, TUSC3, SDHC, COASY,
HTR1A, BLNK, SERPINF2, CRPPA, ZFPM2, ATRX, PIKFYVE, EGLN1, RIMS1, ERCC6L2, LRRK2, GCM2, MFN2, MSRB3, RUBCN, DIO1, SLC26A8, CRYAA, CHRNA2, FBN1, TFAP2B, TCTN3, CCDC39, APOA5, IGHM,
FLNB, GDF1, IKBKG, CRYBA2, MBTPS2, TDRD7, POGLUT1, DIAPH1, SUCLG1, ADK, COL6A2, GNAT1, TFR2, TSPAN12, CEBPA, TUBB4A, TNFRSF11B, SMPX, BIN1, TNXB, RDH5, SEC23B, ARL2BP, CEACAM5, NCF1,
HSD17B4, MASP1, IYD, TSC1, PROP1, CD79B, PRKAR1A, DARS2, TCF12, JAM3, RDX, GRIK2, ZNF750, COQ9, TIMM8A, CLCN5, SLC10A2, GLE1, SLC29A3, CST3, RETREG1, B4GALT7, REN, ATP6V0A4, CLN8,
OCA2, TACO1, MSH2, SERPINI1, GATA2, FTSJ1, STIM1, TTC19, HNF4A, OGG1, KIF11, SLC49A4, RAB40AL, HSD3B7, HESX1, GALE, GMPPA, LCA5, GALNT3, OTOGL, STOM, SLITRK1, EYA1, AIP, SLC10A3,
LAMC2, HAX1, NIPA1, FGF23, NR2F1, HCFC1, CTNNA3, PEX5, PAX3, DRC2, MT-CO1, DELEC1, ATP5F1E, NDUFS2, FREM2, TBX1, PTH1R, NIN, WRAP53, ACSF3, PRIMPOL, SLC2A9, ALOX12B, AR, ZBTB18,
MARVELD2, PHKG2, GLB1, POFUT1, JUP, VPS13A, FOXO4, C6, RNASEH2B, USH2A, PRCC, IL2RG, DLD, HBA2, TNNT2, SMOC1, GMPPB, DOCK8, LGI1, IGF2R, OTOF, ANO3, OPLAH, MANBA, NSD3,
ZNF644, PLAU, LOXHD1, GNA11, KIFBP, B3GAT3, ANO6, BBS12, SOD1, MRPL3, MYO15A, KIRREL3, CCBE1, AGT, MLLT10, PRODH, PABPN1, ORAI1, DCAF17, NDUFV2, SEPTIN9, ABAT, XIAP, STS, ABCA4,
SNX10, FAM20A, MSR1, MYOC, IL31RA, MVK, AGRN, PDHX, DLX5, ATXN7, GRIP1, APOL1, CHEK2, STXBP1, RIN2, COL2A1, HMX1, SLC35C1, FOXL2, ADA2, EDARADD, CYP24A1, RARS2, HFM1, CDSN,
TEK, PYCR1, PCCA, FOXRED1, KRT3, PON1, GRN, PSAP, MKS1, CHUK, FOXO1, UBE3B, GALC, CDH1, CYP21A2, ZC4H2, MYO7A, FGG, LIAS, LPA, CACNB4, ATP6AP2, DNAI1, SLC35A2, CYP1A2,
PLCB4, DBH, ITGA7, MAGEL2, PIGN, FLT3, CSTA, BFSP2, TUBG1, SOX10, P2RX2, PLOD1, NDUFAF1, ACADS, ELANE, BTK, KCNQ1, FTO, IFT172, CHRNB1, DHTKD1, SFTPB, SERPIND1, LIPA, RBBP8,
LMNA, ITCH, SERPINB7, ITGA6, VLDLR, DMP1, GCK, MTPAP, ZNF592, PNPLA6, APOA4, NT5E, RARB, EDA, PSAT1, DICER1, SLURP1, GABRG2, KCTD7, FBXO7, TUFM, FANCI, PLA2G6, COL9A1, FTH1,
COMT, ARL13B, ADSL, MBD5, CA4, CBFB, GDF5, DDR2, CLDN16, ADAMTS2, KLF1, PDE4D, KLHDC8B, KRT10, NOTCH2, SOST, NFKBIA, DNAAF4, POLG, IFT27, NYX, PIP5K1C, PSMB8, SMS, FOLR1,
GATAD1, DNAAF3, PDE6A, RAB3GAP1, ATP8A2, SYNE2, TRPA1, KCNK9, ECE1, DDOST, ATP1A2, MYF6, RET, NR4A3, DHDDS, UROD, VPS13B, GNAI3, STAR, LAMTOR2, PNPT1, NLRP7, ATXN8OS, FBLN1, RAPSN,
GALNS, TBX4, ACTA2, ERCC4, PDHA1, B3GALT6, LPAR6, DPYS, RPGRIP1L, F8, ADAMTS18, GRPR, TBX20, COL4A3, SERPINA1, SOX3, FCGR3A, KISS1R, GRIA3, PEX6, IL10RB, TRIOBP, MYO6, RFX6, GLRB,
MGME1, SLC6A3, CSF2RB, NAA10, LHB, UNC119, CERKL, TMEM165, ALDH5A1, ABCB6, ZSWIM6, INF2, SDHAF1, LTBP2, ALDH18A1, TUBA8, RAG1, MEOX1, TSEN54, TGFBR1, FGB, SMC1A, KMT2A, DDHD2, IL21R,
CPLANE1, HMGCL, PIK3R2, SMAD6, PEX16, CACNA1S, ALDH1A1, CYP2R1, LAMB2, COL5A1, ARAF, POMGNT2, KRT14, FAM20C, MPLKIP, CDK5RAP2, TRPS1, HERC2, OCLN, TNFRSF11A, OSMR, KRT85, ASPM, SCN1B, P2RY12,
RPIA, SLC34A1, ALAD, COX4I2, BRAF, EVC, L1CAM, SKI, NR5A1, TAF2, FAT4, CUL3, WNT7A, RPL11, CUL4B, HUWE1, NEFL, PRKCA, PEPD, BTD, PSEN1, BMP1, FECH, GK, ROM1,
LIFR, ZFHX4, RTEL1, TRPM4, POLD1, DUOX2, KCNJ11, CCDC50, SMOC2, FOXN1, KRT17, ROR2, CFC1, CLIC2, ENO3, GLA, ACADVL, SOX18, CP, PLN, ABHD5, KCNA1, UBR1, PEX7, APCDD1,
ADAMTS17, FSHR, ATP6V0A2, PINK1, TRAPPC2, SKIC3, MOG, CSTB, CLCN1, SCNN1G, NALCN, PANK2, ANO10, PLIN1, ZEB1, ERBB2, TRPV3, FANCC, NDUFS1, GRK1, PI3, PYGL, COX6B1, CEP63, KCNE1,
IFT122, CRYGS, HGF, ASPH, TAP1, GM2A, VRK1, DLAT, CBX2, HSD11B1, ACVR1, FGD1, BEAN1, HBB, MCF2, PRSS56, RBP3, CLN6, CRYBB1, BCKDHB, MID1, TAC3, RSPH1, BCO1, PROM1,
MPI, SLC26A3, GPI, TBX19, ACSL4, KANSL1, IQCB1, FLVCR2, GPD1L, MMP2, SRP72, PNPO, ATCAY, DNAJB6, GYS1, EPAS1, CYP27A1, TLL1, SLC26A4, NHLRC1, KCNJ5, GRIN1, ETFDH, INPP5E, HOXD10,
SERPINE1, GFPT1, PCCB, CLRN1, DBT, MERTK, SLC16A1, SBDS, ELMOD3, SACS, PMS2, RGR, CFP, MAOA, GJC2, WDPCP, SMCHD1, AMACR, PDGFRL, PSTPIP1, ABCB7, TECR, PAX7, PDGFB, ASS1,
UBE2A, VPS33B, CTC1, UBA1, UVSSA, AGXT, OXCT1, DSC2, EIF4G1, FLT4, PTGIS, PUS1, MCM4, FGF20, NUBPL, GUCY2C, SYN1, ECEL1, HBQ1, NODAL, ITGA2, MYD88, WFS1, CARD14, DNAJC6,
TNNI3, MMP20, EDN3, MT-CO3, EPHX1, FMR1, TMEM231, CNBP, ETV6, GJA5, LAMB3, DLL3, ASL, GARS1, CYP2C19, CHKB, CEP57, PAPSS2, C7, FSHB, ALPL, MYH11, PIK3CA, OPA1, CPAP,
CD81, OGDH, RAB7A, FH, ANTXR2, FGA, TBC1D20, HFE, SCNN1A, DPY19L2, AP4S1, EMG1, KRT4, EZH2, CLCNKA, ATP8B1, NPPA, DPM3, F13B, BMPR1A, ANG, LPIN1, CRX, HADHA, MT-ND2,
KCNJ10, DYRK1A, COL5A2, COG1, CYBA, ATP2B3, FIGLA, HSPG2, PTPRC, SNRNP200, CD27, MED12, CC2D1A, NFU1, FOXP1, SLCO1B3, DNAAF11, PIGL, CFI, KCNJ13, APC, HPS4, ETV1, C8A, CDKN1C,
BCKDHA, COL8A2, LRRC8A, GBA2, ABCC2, RUNX2, TPM1, ITM2B, ACOX1, ELP4, IFT43, MAP3K1, COL11A2, GLYCTK, ATP2A2, COL9A2, CRB1, ZNF469, GSN, PCARE, BAG3, POU3F4, MEN1, NHP2, SRY,
CTSK, HCN4, GRHL3, KCNJ1, PALB2, KIF7, HCRT, TRIM37, RAB33B, RFXAP, SLC30A10, ITGA2B, WDR62, AAGAB, MSX1, ACADSB, ESPN, CEP41, SIX6, ZDHHC9, DDX11, TSFM, NR3C1, ANTXR1, LAMB1,
ARHGEF9, PLOD3, EIF2B5, GNAS-AS1, LARGE1, XPNPEP3, COL4A2, DNM2, GRIN2B, TNNT3, TAP2, CORO1A, TTC7A, LYRM4, CARD11, MMACHC, CLPP, HADH, TENM3, SBF2, GOLGA5, ZNF711, SHANK3, ITS, CYP11B1,
SLC19A2, DPAGT1, NBN, GRHPR, HOXD13, TPMT, MYBPC3, SIX3, DDC, SLC35A3, SDHA, TEAD1, ITGB2, UROC1, NF1, TREM2, GNE, SYT14, TMCO1, PKD1, GPC3, KCNT1, EIF2B2, CFAP53, PHC1,
CHAT, TTBK2, BICD2, BRAT1, CUBN, SLX4, SSX1, PRPH2, MIB1, MECP2, ST3GAL5, CPT1A, AQP2, G6PC1, COL4A4, KRT81, GHR, TYR, HBE1, DSG2, ADCY5, ABCC8, PPM1D, AGPAT2, ABCC9,
RANBP2, DOK7, SSX2, CSRP3, UGT1A1, MTO1, VCAN, ETFB, RSPO4, SECISBP2, CACNG2, CA12, GFAP, MYL3, ICOS, WRN, CD3G, SIX5, COL11A1, VIM, TINF2, ECM1, CTSC, SNIP1, GATA3,
ADAMTS13, UNC13D, TSPAN7, FAM161A, PCDH19, LEMD3, PLEKHG5, PRICKLE2, LDLRAP1, FANCF, OPTN, BBS5, TSHB, NCF4, SPINT2, PIGT, LMBR1, SLC19A3, TULP1, PCSK1, EOGT, SERPINC1, MS4A1, CPA6, KIF5A,
COG8, HK1, RB1CC1, MEFV, G6PD, POR, CTSD, IL1RAPL1, IFITM5, COG4, ASPA, MAFB, TCOF1, OCRL, SLC6A20, RBM10, TMPO, SYCP3, MYH6, GPR143, CLN5, ALG1, ZNF81, PAX9, PITX2,
DLG3, GATM, MYL2, ERF, NT5C2, GHRHR, CTH, PDK3, FBXO38, NHERF1, GP6, ALX4, PROS1, SCN4A, CHMP2B, NDUFA1, STAT1, PDSS1, HBG1, RP9, HCCS, FZD4, MYH8, GALT, CABP4,
NDP, IL17RA, PLCD1, DMGDH, CBLIF, IGFBP7, SLC17A8, STAMBP, SPRED1, TNFRSF13B, HBA1, F13A1, ALOXE3, PGM1, RHAG, SDHAF2, DNAAF19, KITLG, ADAMTSL4, GRIN2A, SNCA, KCNE2, CYP2U1, SLC22A12, SLC30A2,
C5, PRNP, BCL2, STEAP3, SOX2, GFM1, TBC1D24, HTRA2, XDH, PAFAH1B1, SAG, TFAP2A, CILK1, LRBA, EFEMP1, GLRA1, MTRR, NMNAT1, PRKRA, COX10, DTNBP1, CEP164, AARS2, GNAT2, EDNRB,
SCARF2, NKX2-6, KDM6A, GNPAT, TUBB1, PCDH15, SLC25A15, CSNK1D, SLC20A2, SCN11A, COL4A6, EXPH5, PTS, TTI2, ODAPH, INS, PHB1, EIF2B1, GABRA3, DNMT1, NRL, GJA8, PTPN11, ALMS1, TSHZ1,
ALS2, LBR, HSD11B2, CYLD, ARID1A, MCCC1, RBPJ, FGD4, PVR, NUP214, EGR2, CHRNB2, NDUFS3, CLCNKB, AIFM1, CDK11B, APOE, PSG1, FADD, EPB41, RNASEH2C, IGHG1, COL4A1, SLC4A4, SMAD3,
GNMT, IRAK4, LFNG, IRF8, NDUFA11, CPN1, SGCB, HBD, BLM, UBIAD1, PLG, KCNMA1, PTPRO, PROC, EIF2B4, AKR1D1, CLDN14, WNK4, OTC, PRF1, ATXN10, IVD, RYR2, SAMD9, PRRX1,
PLCB1, GNS, SLC4A11, CFD, MCFD2, WIPF1, HNRNPDL, RPL5, AKR1C2, LMX1B, SALL1, SF3B1, CYP4V2, MPV17, P4HB, CAMTA1, SLC16A12, POMT2, NAGA, GP1BA, ABCC11, OFD1, OTOA, STRC, CYP26C1,
PHYH, BMPR2, PRDM16, CORIN, KIT, FGF9, SLC5A7, POU1F1, MASTL, PJVK, DSPP, GPR179, PDGFRB, TMIE, CD36, ATL3, CYBB, NEU1, SLCO1B1, EYA4, LPP, GATA6, NBAS, AVPR2, TP63,
CLCN7, PDE6C, AQP5, SLC33A1, SLC25A22, ABCA3, MOCS1, LMAN1, IDUA, CACNB2, WNT10A, PEX2, KERA, TBX15, COL6A1, SLC1A1, SNCB, HJV, RELN, CEP290, LDB3, TGFB2, SCN2A, POLG2, CERS3,
UQCRQ, RNASEL, ADAM17, SLC7A7, SLC22A5, TCN2, CHRDL1, P3H1, ERCC1, PER2, VPS37A, SHH, F7, MAMLD1, MALT1, IMPDH1, RAB3GAP2, ACO2, GIPC3, PIK3R1, ATXN2, FGF3, SCN5A, AARS1, STXBP2,
KRAS, PSMC3IP, MYH9, RBP4, SERPING1, MTM1, LYL1, NDUFS4, LINS1, RAB28, NT5C3A, MT-CYB, CDKN2A, COA5, GDF6, RTTN, CHN1, UTP4, PKD2, CLN3, NOP10, PTH, VAMP1, SLC34A2, NCF2,
MLC1, PAX1, CDC73, STT3B, FSCN2, LIPH, ELAC2, POMP, CA8, FUZ, ETHE1, DCAF8, CEBPE, F12, GUCY2D, KLF6, BBS2, IGF1R, CFHR5, B2M, CITED2, MESP2, SLC39A13, DIS3L2, LYZ,
EVC2, CLCF1, CPOX, ALG6, P3H2, MAT1A, ANKS6, NPM1, CCT5, RAG2, DCK, USP9Y, HRAS, CNGB3, AGPS, PYGM, PGAM2, SH3BP2, RNF135, SDHD, CRYBA4, CDAN1, CSPP1, NAGLU, PRLR,
JAG1, WNK1, TAF1, TCTN1, HSF4, HSPB8, LITAF, ALG13, GGCX, PITPNM3, SERAC1, PPP2R2B, ERBB3, DRC1, NEK2, WDR11, LHX3, ZEB2, MPDZ, USH1C, VWF, PGR, DLEC1, SGCA, FIG4,
DNAL1, TYRP1, NOTCH3, PIGM, CLDN19, ALDOA, AFF2, PNP, VTI1A, ELK1, TBX21, TMEM126A, PIGA, EFNB1, BMPER, CHST6, SACK1H, TTC8, GUCA1A, SALL4, MOCS2, MAK, SMN1, SYNGAP1, ACAN,
EIF2AK3, RPS19, MLYCD, KLKB1, CACNA1F, TFG, TH, CNNM4, CRYBB2, TNFRSF1A, TPO, ACTB, TLX1, TMEM237, TTC21B, CYP1A1, HARS2, LMNB1, XPA, DYNC2I1, MYO1E, CCN6, MMUT, SMARCA4, GNAS,
ENG, FGF10, DNA2, CD19, MIPOL1, MT-ND6, CHRNA4, FOXC1, NME1, B4GALNT1, PTPN14, C19orf12, KDM5C, PEX26, D2HGDH, OTOG, SLC7A9, SEPSECS, ISCU, AVP, PKLR, STOX1, NPHS1, NAGS, BAAT,
TJP2, PRKCSH, SERPINB6, RBM20, GATA4, RASSF1, MIR17HG, SLC24A5, NEXN, DCN, SRPX2, HLA-DRA, HNF1B, PDSS2, GP1BB, EPCAM, HYCC1, STAG3, SAR1B, TMPRSS3, APOC2, PIEZO2, CD3E, TPM2, NDUFS7,
MMADHC, DPEP1, GUSB, TNFSF11, BRWD3, PRPF6, WHRN, DPM1, PQBP1, PEX10, NDUFAF5, ATP7B, APP, CFTR, AMER1, TNNT1, POMGNT1, BSND, BAP1, CNGA1, GNAQ, SURF1, DGUOK, A2M, RAB27A,
TUBB3, PRX, ILDR1, GCDH, GP9, KIF1C, LARS2, MEGF10, KCNV2, LIPC, COG6, BRCA2, CDKN1B, DNAI2, IL17F, AGK, KRT2, TGFB3, KDM5D, HSD17B10, CHMP4B, STK11, ASPNAT, MLH3, HES7,
ADAMTSL2, AAAS, LZTS1, RARA, RBM8A, GIP, GMPS, NRXN1, FLNA, VCP, TPBG, THRA, AKT2, COL18A1, CALR, DES, BCHE, AXIN2, CYC1, GSC, MINPP1, COQ8B, H19, CHRNA1, CRBN,
S100G, TRH, GDAP1, RDH12, COX20, EARS2, SLC25A3, AP4E1, ARSB, POU4F3, CD151, LPL, CYP1B1, KCNA5, IDS, UPB1, NDN, MCOLN1, NKX3-2, HPSE2, ACTA1, DHCR7, SPTLC2, DISC2, SIGMAR1,
CRYGD, EBP, GDI1, PET100, PGK1, EDAR, HADHB, KIF1B, ACE, PIGV, DNASE1L3, ODAD1, TMEM70, POLR1C, YARS1, POMT1, ESRRB, WDR35, DDX59, NME8, KAT6B, ING1, MNX1, CSF1R, EIF2AK4,
DBI, NPHP4, STK4, MAPT, CYP2A6, F5, GORAB, TF, NLRP12, AUH, GRHL2, PSPH, GCH1, TCTN2, ZMYND10, RMRP, COL10A1, PPOX, GYG1, NPC1, TK2, TBXAS1, VANGL2, TIMP3, LAMA2,
NDUFS6, ANKRD26, AP5Z1, DST, BLK, SCO2, HSPB3, ADAM10, EYS, XPC, SCN8A, CLEC7A, CALM1, ERCC5, UROS, SUMF1, MMAB, TUBB2B, POLR3A, ORC4, FCN3, F10, DHODH, GNAL, KCNE3,
BLOC1S6, SPTAN1, C1QB, ACVR2B, FKBP14, MSTN, VAX1, HYLS1, MOGS, HPD, IGLL1, PDE11A, DTNA, ZNF423, SP7, ACP2, NKX2-5, UCHL1, POC1A, LCAT, SPG7, B3GLCT, FYCO1, RPS7, ALX1,
RFX5, ABCC6, SEC23A, HOXC13, MYB, DOLK, GNAO1, C1QA, PCK1, MAGT1, COL7A1, IFNGR1, CCDC88C, NDUFV1, MGP, PTCH2, ARHGEF12, HDAC4, RUNX1, CCDC6, COLQ, SLC5A5, USB1, FCGR2C, SOBP,
RAF1, ACTN1, LHCGR, ASNS, B9D2, SLC12A1, CAV3, ALG3, RAB23, HGSNAT, DCHS1, TMEM67, MRE11, ADAT3, AIPL1, FANCL, ALDH3A2, PLCE1, MED25, GIGYF2, PFKFB1, SLC52A3, TCIRG1, CARD9, FLVCR1,
PAH, SNTA1, EPHA2, PRPS1, OPA3, CREBBP, FOXP3, CYP26B1, ENPP1, NDUFAF4, CD320, LRP2, ACADM, SLC35A1, UBB, SH3TC2, PHEX, TSPEAR, ANKRD11, ERMARD, NDUFS8, NGF, KCNC3, SERPINF1, COL1A2,
ARHGEF10, RNF170, CXCR4, CNGA3, MLPH, SLC17A5, CAPN5, CYP17A1, LHFPL5, MITF, CNNM2, MLLT3, UBE3A, THPO, TGIF1, ERCC3, ANO5, CASP8, C12orf57, WDR19, MCEE, RPS4Y1, HOGA1, MATR3, SLC2A10,
TNC, ITGAM, TSPYL1, MRPS16, DNAJC19, SF3B4, ARSA, CDC6, PRICKLE1, FHL1, CTDP1, GDF3, AP4M1, CBL, VIPAS39, LHX4, TTR, FAH, SMARCAL1, PRKN, MTHFR, AGA, SHOX, CYP2C9, SMAD9,
AMN, ZNF35, NNT, SPAG1, CHRM3, HPS1, FTCD, BBS9, SLC25A4, CRYGC, PSEN2, MYH3, NEUROD1, GAMT, ABCB4, FERMT3, PCM1, GH1, DECR1, GPSM2, TBX6, CPS1, GNB4, STX16, PGD,
WNT10B, ANK2, SCN10A, TREH, IER3IP1, HMBS, MYO5B, TAFAZZIN, CHST3, FAN1, MYH2, ADAM9

Set: mode of inheritance
The pattern in which a particular genetic trait or disorder is passed from one generation to the next. (Human Phenotype Ontology, HP_0000005)
Link: http://compbio.charite.de/hpoweb/showterm?id=HP:0000005
